Organism: Pseudomonas aeruginosa PAO1
Source: Gene Ontology annotations
Aspect: biological process
Evidence codes: IEA electronic annotation; ISS sequence or structural similarity

Genes annotated directly (1):
- phoU (phosphate uptake regulatory protein PhoU): involved in, IEA; ISS

GO term: negative regulation of phosphate metabolic process
Any process that stops, prevents, or reduces the frequency, rate or extent of the chemical reactions and pathways involving phosphates.
Identifier: GO:0045936
Synonyms: down regulation of phosphate metabolic process; down-regulation of phosphate metabolic process; downregulation of phosphate metabolic process; negative regulation of phosphate metabolism
Parent terms: is a negative regulation of metabolic process
Regulates: negatively regulates phosphate-containing compound metabolic process
